GO term: glycine betaine biosynthetic process
Species: Aspergillus nidulans FGSC A4
Database: Gene Ontology annotations
Description: The chemical reactions and pathways resulting in the formation of glycine betaine, N-trimethylglycine.
Identifier: GO:0031456
Synonyms: glycine betaine anabolism; glycine betaine biosynthesis; glycine betaine formation; glycine betaine synthesis; N-trimethylglycine biosynthesis; N-trimethylglycine biosynthetic process
Parent terms: is a amino-acid betaine biosynthetic process
Aspect: biological process
Evidence codes: IEA electronic annotation

Genes annotated directly (2):
- ANIA_10842 (RHO alpha subunit C-terminal catalytic domain-containing protein): involved in, IEA
- ANIA_08656 (aromatic ring-hydroxylating oxygenase subunit alpha): involved in, IEA
